# AC010789.1 (long independently transcribed non-coding RNA 3046)

Organism: Homo sapiens
Source: LncTarD

Positively regulated targets (1):
- ZEB1 (zinc finger E-box binding homeobox 1): Colorectal cancer, ceRNA(miR-432-3p), cell proliferation(+);cell migration(+);cell invasion(+);epithelial to mesenchymal transition(+);WNT/beta-catenin signaling pathway(+); PMID 33178684
